microRNA set: STK17B
Species: Homo sapiens
Database: miEAA, NPInter mature

microRNAs (15):
- hsa-miR-106b-3p
- hsa-miR-1271-5p
- hsa-miR-1291
- hsa-miR-140-3p
- hsa-miR-182-3p
- hsa-miR-186-3p
- hsa-miR-219a-1-3p
- hsa-miR-3120-3p
- hsa-miR-3156-5p
- hsa-miR-373-3p
- hsa-miR-545-3p
- hsa-miR-548t-5p
- hsa-miR-616-3p
- hsa-miR-944
- hsa-miR-96-3p
